phytochrome chromophore biosynthetic process
Candida albicans SC5314, Gene Ontology annotations

The chemical reactions and pathways resulting in the formation of the phytochrome chromophore. The phytochrome chromophore is a linear tetrapyrrolic prosthetic group covalently attached to the large soluble protein phytochrome. Light absorption by the phytochrome chromophore triggers photoconversion between two spectrally distinct forms of the photoreceptor: Pr, the red light absorbing form, and Pfr, the far red light absorbing form.

Identifier: GO:0048543
Synonyms: phytochrome chromophore anabolism; phytochrome chromophore biosynthesis; phytochrome chromophore formation; phytochrome chromophore synthesis
Parent terms: is a biosynthetic process; is a pigment biosynthetic process
Aspect: biological process
Evidence codes: IMP mutant phenotype

Genes annotated directly (1):
- MID1 (Mid1p): acts upstream of or within, IMP PMID:18765290
